amygdala development
Homo sapiens, Gene Ontology annotations

The progression of the amygdala over time from its initial formation until its mature state. The amygdala is an almond-shaped set of neurons in the medial temporal lobe of the brain that play a key role in processing emotions such as fear and pleasure.

Identifier: GO:0021764
Parent terms: is a animal gross anatomical part developmental process; part of limbic system development
Aspect: biological process
Evidence codes: ISS sequence or structural similarity

Genes annotated directly (1):
- ATP1A2 (ATPase Na+/K+ transporting subunit alpha 2): acts upstream of or within, ISS (causally upstream of behavioral fear response)
